Term: epithelial cell
Species: Homo sapiens
Database: TISSUES (Jensen lab), knowledge channel; confidence from 1 to 5
Description: Cell that cover the surface of the body and line its cavities.
Identifier: BTO:0000414
Parent terms: part of epithelium
Child terms with annotated genes: podocyte (1); thyroid epithelial cell (1)
Aspect: BrendaTissueOBO

Genes annotated directly (2):
- EIF4E2 (eukaryotic translation initiation factor 4E family member 2): confidence 4, UniProtKB-RC
- GFER (growth factor, augmenter of liver regeneration): confidence 4, UniProtKB-RC
